response to vitamin
Mus musculus, Gene Ontology annotations

Any process that results in a change in state or activity of a cell or an organism (in terms of movement, secretion, enzyme production, gene expression, etc.) as a result of a vitamin stimulus.

Identifier: GO:0033273
Parent terms: is a response to nutrient
Child terms with annotated genes: response to vitamin B1 (3); response to vitamin K (7); response to vitamin A (14); response to vitamin E (11); response to vitamin B2 (1); response to vitamin D (29); response to vitamin B3 (3); response to cobalamin (1); response to L-ascorbic acid (5); response to vitamin B6 (3); response to folic acid (12); response to biotin (2); cellular response to vitamin (23)
Aspect: biological process
Evidence codes: IEA electronic annotation; ISO sequence orthology

Genes annotated directly (3):
- Pemt (phosphatidylethanolamine N-methyltransferase): involved in, ISO
- Pdx1 (pancreatic and duodenal homeobox 1): involved in, IEA
- Alad (aminolevulinate, delta-, dehydratase): involved in, IEA

Further genes annotated to more specific terms (83):
Abca1 Ada Aldh1a2 Alpl Ascl1 Bche Becn1 Bglap Bglap2 Bglap3 Bmp7 Casr Cat Cbs Ccl2 Ccnd1 Cdkn2d Cdon Col1a1 Cyp1a1 Cyp24a1 Cyp26b1 Cyp27b1 Dnmt3a Eef2
Eif2ak2 Enpp1 Epo F5 F7 Fes Folr1 Folr2 Gas6 Gata4 Gdap1 Gprin3 Gpx1 Gstp1 Gstt1 Hlcs Hspa9 Itga2 Kdm6a Kl Kynu Lep Lipa Lrat Lrp6
Map1b Mdm2 mt-Cytb Mthfr Ncoa3 Nfkbiz Otc Pdia3 Penk Phex Pim1 Postn Ppard Pth Rara Rbp1 Scap Serpina7 Sfrp1 Slc22a4 Sod2 Spp1 Srsf2 Stc1 Stc2
Tgfb1 Tpcn2 Trim25 Tspo Tyr Ubr5 Vdr Zfp354a
